mitochondrial outer membrane translocase complex
Xenopus tropicalis, Gene Ontology annotations

A large complex of the mitochondrial outer membrane that mediates transport of proteins into all mitochondrial compartments.

Identifier: GO:0005742
Synonyms: mitochondrion outer membrane translocase complex
Parent terms: is a outer mitochondrial membrane protein complex
Child terms with annotated genes: SAM complex (4)
Aspect: cellular component
Evidence codes: IBA biological aspect of ancestor; IEA electronic annotation

Genes annotated directly (7):
- tomm7 (translocase of outer mitochondrial membrane 7 homolog): part of, IEA; IBA
- tomm40 (translocase of outer mitochondrial membrane 40 homolog): part of, IBA
- tomm40l (translocase of outer mitochondrial membrane 40 homolog-like): part of, IBA
- tomm6 (translocase of outer mitochondrial membrane 6): part of, IEA
- tomm20 (translocase of outer mitochondrial membrane 20 homolog): part of, IEA; IBA
- tomm5 (translocase of outer mitochondrial membrane 5 homolog): part of, IEA; IBA
- tomm22 (translocase of outer mitochondrial membrane 22 homolog): part of, IBA

Further genes annotated to more specific terms (4):
mtx1, mtx2, samm50, mtx3
